Relations of Homo sapiens DUX1 in curated interaction databases, through Pathway Commons

DUX1 interacts with ACTN2 (IntAct/BioGRID) [PMID 26816005]; ACTN3 (IntAct/BioGRID) [PMID 26816005]; CENPE (IntAct/BioGRID) [PMID 26816005]; CSNK2B (IntAct/BioGRID) [PMID 26816005]; DES (IntAct/BioGRID) [PMID 26816005]; DUX3 (BioGRID) [PMID 33961781]; HADHB (IntAct) [PMID 26816005].